microRNA set: Slc38a8
Species: Mus musculus
Database: miEAA, miRTarBase mature

microRNAs (1):
mmu-miR-3095-3p
